Organism: Drosophila melanogaster
Source: Gene Ontology annotations
Aspect: biological process
Evidence codes: IBA biological aspect of ancestor; IDA direct assay; IEA electronic annotation; IMP mutant phenotype; TAS traceable author statement

Genes annotated directly (9):
- CG14969 (uncharacterized protein): involved in, IMP PMID:39143098
- ClC-b (Chloride channel-b): involved in, IMP PMID:39143098
- dor (deep orange): involved in, IMP PMID:24554766
- g (garnet): involved in, TAS PMID:10751143
- Lerp: involved in, IDA PMID:15664992; IEA
- lt (light): involved in, TAS PMID:10751143
- Vps11 (Vacuolar protein sorting 11): involved in, IMP PMID:24554766
- Vps16A (Vacuolar protein sorting 16A): involved in, IMP PMID:24554766
- Vps52 (Vacuolar protein sorting 52): involved in, IBA

Further genes annotated to more specific terms (21):
- Arl8 (ADP ribosylation factor-like 8)
- car (carnation)
- Ccz1 (Caffeine, calcium, zinc sensitivity 1)
- Cln3 (Cln3)
- comm (commissureless)
- comt (comatose)
- Ctns (Cystinosin)
- ema (endosomal maturation defective)
- fab1 (fab1 kinase)
- Mon1 (Monensin sensitivity 1)
- Mvb12 (Multivesicular body subunit 12)
- p (pink)
- Pi3K59F (Phosphatidylinositol 3-kinase 59F)
- Rab7 (Rab7)
- rush (rush hour)
- Snapin (SNAP associated protein)
- Snx16 (Sorting nexin 16)
- spin (spinster)
- Su(dx) (Suppressor of deltex)
- Uvrag (UV-resistance associated gene)
- Vamp7 (Vesicle-associated membrane protein 7)

GO term: lysosomal transport
The directed movement of substances into, out of or within a lysosome.
Identifier: GO:0007041
Parent terms: is a vacuolar transport
Child terms with annotated genes: protein targeting to lysosome (7); endosome to lysosome transport (14); Golgi to lysosome transport (3); transmembrane transport from lysosomal lumen to cytosol (1); late endosome to lysosome transport (2)
